Organism: Homo sapiens
Source: DSigDB
Evidence: ChEMBL activity

Targets (7):
- ALOX15 (arachidonate 15-lipoxygenase): Potency 10000.0 nM
- CYP3A4 (cytochrome P450 family 3 subfamily A member 4): Potency 31622.8 nM
- HPGD (15-hydroxyprostaglandin dehydrogenase): Potency 28183.8 nM
- HSD17B10 (hydroxysteroid 17-beta dehydrogenase 10): Potency 31622.8 nM
- KDM4A (lysine demethylase 4A): Potency 50118.7 nM
- KDM4E (lysine demethylase 4E): Potency 14125.4 nM; Potency 28183.8 nM
- MAPT (microtubule associated protein tau): Potency 8912.5 nM

Compound: Alizarin
